Organism: Drosophila melanogaster
Source: Gene Ontology annotations
Aspect: biological process
Evidence codes: IBA biological aspect of ancestor; IDA direct assay; IEA electronic annotation; IMP mutant phenotype; ISS sequence or structural similarity

Genes annotated directly (9):
- Diap2 (Death-associated inhibitor of apoptosis 2): involved in, IDA PMID:22549468; IDA PMID:30026495; IDA PMID:34262145
- ben (bendless): involved in, IBA
- Skp2 (S-phase kinase-associated protein 2): involved in, IEA
- Traf6 (TNF-receptor-associated factor 6): involved in, IMP PMID:30879902
- CG3473 (uncharacterized protein): involved in, ISS; IBA
- Uev1A (Ubiquitin-conjugating enzyme variant 1A): involved in, IBA
- Prp19 (Pre-RNA processing factor 19): involved in, IEA
- hyd (hyperplastic discs): involved in, IDA PMID:32339205
- Hecw (Hecw ubiquitin protein ligase): involved in, IDA PMID:34531401

GO term: protein K63-linked ubiquitination
A protein ubiquitination process in which a polymer of ubiquitin, formed by linkages between lysine residues at position 63 of the ubiquitin monomers, is added to a protein. K63-linked ubiquitination does not target the substrate protein for degradation, but is involved in several pathways, notably as a signal to promote error-free DNA postreplication repair.
Identifier: GO:0070534
Synonyms: protein K63-linked polyubiquitination
Parent terms: is a protein polyubiquitination
